GO term: regulation of DNA double-strand break processing
Species: Danio rerio
Database: Gene Ontology annotations
Description: Any process that modulates the frequency, rate or extent of DNA double-strand break processing.
Identifier: GO:1903775
Parent terms: is a regulation of DNA metabolic process
Regulates: regulates DNA double-strand break processing
Aspect: biological process
Evidence codes: IBA biological aspect of ancestor; IEA electronic annotation

Genes annotated directly (1):
- helb (DNA helicase B): involved in, IBA; IEA
